PMC9301135-DataSheet1.xlsx-up Genes After TF pertrubation-All Upregulated Genes After TF Perturbation
Homo sapiens, Enrichr library Rummagene signatures

Study: PMC9301135
Set type: gene sets mined from supplementary tables of open-access papers
Resource: https://rummagene.com/

Labelled up (208):
ABCA2, ABCB6, ADGRG2, AICDA, AIM2, ALPG, ALPI, ALPP, ANTXR2, ANXA5, APOL1, APOL2, APOL3, APOL4, ARFGAP2, ARHGAP39, ATOSA, ATP11A, ATP2B1, BAG2, BCL2, BCL6, BRAF, BST2, BTBD18,
C5AR1, CAPN1, CAPN13, CBX8, CCDC142, CCDC186, CCR7, CCR8, CCRL2, CD3G, CD44, CDH12, CDNF, CFAP44, CIAO2B, CIART, CILP, CLIP2, CLP1, COL15A1, COL1A2, DCAF4, DCAF4L1, DCAF4L2, DCHS2,
DMAC2, DMKN, DNAJC15, DOCK5, DTX4, DUSP12, EFCAB3, EGR1, EGR2, EHMT1, EMX2, ENSA, EPHB6, ERCC6L2, ERH, ESRRA, ESS2, EVC2, EVI2B, FADS3, FAM110B, FCGR2A, FCGR2B, FCGR2C, FCGR3A,
FCGR3B, GID8, GPR19, GPR87, GPT2, GTF3C5, HECW2, HOPX, IFT80, IGFBP4, IL23R, INCENP, INHA, INSRR, KHDRBS3, KIAA0040, KIF21B, KLHDC1, KLHL11, LEFTY2, LRRC4B, LRRC52, LRRN1, LYSET, MAPK8IP3,
MEST, METTL1, MIA3, MINAR1, MIOS, MN1, MRPS31, MS4A3, MS4A4A, MS4A4E, MUS81, NAV3, NELFE, NKG7, NMUR2, NNMT, NOXRED1, NRGN, NTRK1, OGG1, OLFML1, OR10C1, OR4D2, OR51B6, OR8B2,
OR8B3, P3H4, PA2G4, PAK2, PDGFA, PDXDC1, PDXDC2P, PEDS1, PEDS1-UBE2V1, PGR, PHLDA1, PHLDB1, PIAS1, PIGR, PKN3, PLEKHA4, PNPLA1, PPEF2, PPP3R1, PRB1, PRB2, PRB3, PRB4, PRH1, PRH2,
PRSS1, PRSS2, PRSS3, PRSS3P2, PSMB9, RAB18, RAB40A, RAB40AL, RAB40B, RBM22, RERE, RNASEH1, RNF183, RNF38, RPS11, RPS4X, S1PR3, SAXO2, SCGB3A2, SCN9A, SEPHS1, SERPINE1, SGPL1, SHISA6, SLC13A4,
SLC14A2, SLK, SMIM7, SP6, SPIRE2, SRSF11, ST6GALNAC1, SUSD4, SWI5, SYT14, TEKT2, TFRC, TKFC, TM4SF20, TMED6, TMEM178A, TMEM184A, TMEM200B, TMEM255A, TRIM31, TYW2, VEPH1, XIRP1, YPEL4, ZCCHC3,
ZFP41, ZNF45, ZNF486, ZNF506, ZNF679, ZNF722, ZNF735, ZNHIT1
